Organism: Caenorhabditis elegans
Source: Alliance of Genome Resources curated wild-type expression

Genes expressed here (2):
- egl-18 (Putative transcription factor egl-18): (Nematoda Life Stage, in situ reporter) PMID:11532911
- elt-6 (Transcription factor elt-6): (Nematoda Life Stage, in situ reporter) PMID:11532911

Structure: ABarpappap
Embryonic cell of pedigree ABarpappap, precursor of hyp5 syncytium.
Identifier: WBbt:0006085
Parent terms: is a embryonic cell
